SNARE complex disassembly
Danio rerio, Gene Ontology annotations

The disaggregation of the SNARE protein complex into its constituent components. The SNARE complex is a protein complex involved in membrane fusion; a stable ternary complex consisting of a four-helix bundle, usually formed from one R-SNARE and three Q-SNAREs with an ionic layer sandwiched between hydrophobic layers.

Identifier: GO:0035494
Parent terms: is a protein-containing complex disassembly; part of vesicle-mediated transport
Aspect: biological process
Evidence codes: IBA biological aspect of ancestor; IEA electronic annotation

Genes annotated directly (3):
- nsfb (N-ethylmaleimide-sensitive factor b): involved in, IEA
- nsfa (N-ethylmaleimide-sensitive factor a): involved in, IEA
- napbb (N-ethylmaleimide-sensitive factor attachment protein, beta b): involved in, IBA
